Gene list: PC(20:1(11Z)/18:3(6Z,9Z,12Z))
Species: Homo sapiens
Database: Harmonizome dataset HMDB Metabolites of Enzymes
Link: http://www.hmdb.ca/metabolites/HMDB08304
Set type: metabolite
Association: protein-metabolite associations by manual literature curation
Measurement: association by literature curation

Genes (77):
PLD6, PLD1, PCTP, PLA2G12B, PLSCR3, CEPT1, PITPNA, PLA2G10, LPCAT1, PCYT1A, PLA2G1B, PLA2G2F, CLC, ATP11A, PLA2G12A, PLB1, MOGAT2, ATP8B1, PLA2G2C, PCYT1B, ATP8A2, PLD4, PLA2G2A, PLSCR1, ABCB4,
ATP8B2, LPCAT3, ATP10B, PITPNM1, LYPLA1, PLA2G4A, PLD2, PITPNB, ATP9A, PLA2G4D, PLA2G3, PLA2G4C, PLA2G15, PNPLA6, CHKA, SGMS1, PITPNM3, PEBP1, PEBP4, LPCAT2, PLCD3, APOA5, LYPLA2, LRAT, PLA2G4F,
ATP8A1, PLA2G2D, ATP11B, PLSCR2, PLA2G5, ATP8B4, PEMT, ATP10A, ARFGAP1, PITPNM2, BDH1, PLA2G4B, CHPT1, ATP11C, PTDSS1, PLA2G2E, PLA2G6, ATP8B3, PLSCR4, SCGB1A1, SGMS2, PLTP, ATP10D, LCAT, PLD3,
PLSCR5, PLA2G4E
